# ovary secondary follicle

Organism: Mus musculus
Source: Alliance of Genome Resources curated wild-type expression
Aspect: anatomical structure

Genes expressed here (17):
- Amhr2 (anti-Mullerian hormone type 2 receptor): (TS28, knock-in reporter) PMID:18213646
- Arid3a (AT-rich interaction domain 3A): (TS28, RNA in situ)
- Aspm (abnormal spindle microtubule assembly): (TS28, RNA in situ) PMID:12351193
- Col6a1 (collagen, type VI, alpha 1): (TS28, RNA in situ)
- Gtsf1 (gametocyte specific factor 1): (TS28, immunohistochemistry) PMID:18706558
- Kpna2 (karyopherin subunit alpha 2): (TS28, RNA in situ)
- Lama1 (laminin, alpha 1): (TS28, RNA in situ)
- Lamb1 (laminin B1): (TS28, RNA in situ)
- Lclat1 (lysocardiolipin acyltransferase 1): (TS28, RNA in situ) PMID:20503378
- Ly6k (lymphocyte antigen 6 family member K): (TS28, immunohistochemistry) PMID:20920470
- Myh11 (myosin, heavy polypeptide 11, smooth muscle): (TS28, RNA in situ)
- Padi6 (peptidyl arginine deiminase, type VI): (TS28, RNA in situ) PMID:20659469
- Plag1 (pleiomorphic adenoma gene 1): (TS28, RNA in situ) PMID:15606491
- Rpusd4 (RNA pseudouridylate synthase domain containing 4): (TS28, RNA in situ)
- Tnc (tenascin C): (TS28, RNA in situ)
- Tspo (translocator protein): (TS28, immunohistochemistry) PMID:24040265
- Wt1 (WT1 transcription factor): (TS28, RNA in situ)

Further genes annotated to more specific terms (70):
Amfr Amh B4galt2 Bbs7 Bcas2 Bcl2l10 Camta1 Casp3 Ccm2 Chtf18 Ddx4 Elavl2 Emg1 Figla Folr1 Foxg1 Foxh1 Gata4 Gata6 Gdf9 Hnrnpm Hoxd1 Hsd17b1 Hsd3b1 Ihh
Kdr Khdc1a Khdc1b Kpna1 Kpna3 Kpna6 Lbx2 Ldhc Lhx8 Lrrc17 Marf1 Ncoa2 Nlrp14 Nlrp4c Nlrp5 Nlrp9b Npm1 Npm2 Npm3 Nr5a2 Nr6a1 Pcsk6 Pdcd10 Prdx2 Rab23
Ralgds Ric8a Rnf24 Sebox Slc39a10 Smchd1 Spag1 Stat3 Stc1 Sycp2l Tbp Tbpl2 Tbx4 Tgfbr3 Unc5c Usp16 Usp9x Yap1 Zfp69 Zp3

Identifier: EMAPA:35632
Parent terms: is a ovary follicle
Child terms with annotated genes: oocyte of secondary follicle (53); follicle cell of secondary follicle (31); theca of secondary follicle (4); ovary preantral follicle (20)
